microRNA set: negative regulation of metalloendopeptidase activity (GO:1904684)
Species: Mus musculus
Database: miEAA, GO Annotations mature

microRNAs (2):
mmu-miR-195a-5p, mmu-miR-24-3p
